# releaseactivated

Organism: Homo sapiens
Source: Harmonizome dataset GeneRIF Biological Term Annotations
Set type: biological term
Association: gene-biological term associations from literature-supported statements describing functions of genes
Measurement: association by literature curation

Genes (8):
- NFATC2 (nuclear factor of activated T cells 2)
- ORAI1 (ORAI calcium release-activated calcium modulator 1)
- ORAI3 (ORAI calcium release-activated calcium modulator 3)
- PRKCB (protein kinase C beta)
- STIM1 (stromal interaction molecule 1)
- TRPC1 (transient receptor potential cation channel subfamily C member 1)
- TRPV6 (transient receptor potential cation channel subfamily V member 6)
- WASF2 (WASP family member 2)
